2,4,6-TRICHLOROPHENOL
Homo sapiens, DSigDB

Evidence: ChEMBL activity

Targets (1):
- CYP3A4 (cytochrome P450 family 3 subfamily A member 4): Potency 31622.8 nM
